Organism: Homo sapiens
Source: Enrichr library PFOCR Pathways 2023
Set type: genes read from a pathway figure of a published paper
Resource: https://pfocr.wikipathways.org/

Genes (11):
- JAK1 (Janus kinase 1)
- CD160 (CD160 molecule)
- TSC2 (TSC complex subunit 2)
- CD86 (CD86 molecule)
- ROS1 (ROS proto-oncogene 1, receptor tyrosine kinase)
- MTOR (mechanistic target of rapamycin kinase)
- BCL2 (BCL2 apoptosis regulator)
- RHEB (Ras homolog, mTORC1 binding)
- SELP (selectin P)
- NFKB1 (nuclear factor kappa B subunit 1)
- GSK3B (glycogen synthase kinase 3 beta)

Set: PMC7137344 F1
Study: PMC7137344
